Organism: Homo sapiens
Source: miEAA, GO Annotations indirect mature

microRNAs (59):
- hsa-miR-588
- hsa-miR-335-5p
- hsa-miR-3605-5p
- hsa-miR-3133
- hsa-miR-1286
- hsa-miR-6862-5p
- hsa-miR-3622b-5p
- hsa-miR-6845-5p
- hsa-miR-486-3p
- hsa-miR-6754-5p
- hsa-miR-16-5p
- hsa-miR-6877-5p
- hsa-miR-26b-5p
- hsa-miR-23a-3p
- hsa-miR-4441
- hsa-miR-520d-3p
- hsa-miR-1255a
- hsa-miR-4253
- hsa-miR-3660
- hsa-miR-5187-5p
- hsa-miR-6757-5p
- hsa-miR-6721-5p
- hsa-miR-4436a
- hsa-miR-605-3p
- hsa-miR-1185-5p
- hsa-miR-200a-3p
- hsa-miR-4712-3p
- hsa-miR-4270
- hsa-miR-375-3p
- hsa-miR-302c-5p
- hsa-miR-193b-3p
- hsa-miR-2392
- hsa-miR-8063
- hsa-miR-548s
- hsa-miR-1197
- hsa-miR-4744
- hsa-miR-186-5p
- hsa-miR-141-3p
- hsa-miR-3679-5p
- hsa-miR-211-3p
- hsa-miR-4435
- hsa-miR-34a-5p
- hsa-miR-1182
- hsa-miR-5000-3p
- hsa-miR-3675-5p
- hsa-miR-1255b-5p
- hsa-miR-302d-5p
- hsa-miR-940
- hsa-miR-888-3p
- hsa-miR-6762-5p
- hsa-miR-128-1-5p
- hsa-miR-4509
- hsa-miR-302b-5p
- hsa-miR-128-2-5p
- hsa-miR-1227-5p
- hsa-miR-3187-3p
- hsa-miR-4701-5p
- hsa-miR-124-3p
- hsa-miR-4526

microRNA set: branching involved in mammary gland duct morphogenesis (GO:0060444)
